Parkin-FBXW7-Cul1 ubiquitin ligase complex
Gallus gallus, Gene Ontology annotations

A ubiquitin ligase complex containing Parkin (PARK2), the F-box protein FBXW7 (also called SEL-10) and a cullin from the Cul1 subfamily; substrate specificity is conferred by the F-box protein.

Identifier: GO:1990452
Synonyms: Park2-FBXW7-Cul1 complex; Parkin-FBXW7-Cul1 protein complex; Parkin/Cul1/F-box protein complex; PRKN-FBXW7-Cul1 complex
Parent terms: is a ubiquitin ligase complex
Aspect: cellular component
Evidence codes: IEA electronic annotation

Genes annotated directly (2):
- PARK2 (parkin RBR E3 ubiquitin protein ligase): part of, IEA
- FBXW7 (F-box and WD repeat domain containing 7): part of, IEA
